Gene set: Adenosine
Species: Homo sapiens
Database: Enrichr library IDG Drug Targets 2022
Set type: protein targets of a drug or compound
Resource: https://drugcentral.org/

Genes (16):
- ADORA2B (adenosine A2b receptor)
- PI4K2A (phosphatidylinositol 4-kinase type 2 alpha)
- PRKAR2B (protein kinase cAMP-dependent type II regulatory subunit beta)
- ADORA1 (adenosine A1 receptor)
- ADK (adenosine kinase)
- AHCY (adenosylhomocysteinase)
- DOT1L (DOT1 like histone lysine methyltransferase)
- GAPDH (glyceraldehyde-3-phosphate dehydrogenase)
- PRKAR2A (protein kinase cAMP-dependent type II regulatory subunit alpha)
- ADORA2A (adenosine A2a receptor)
- PI4K2B (phosphatidylinositol 4-kinase type 2 beta)
- PRKACB (protein kinase cAMP-activated catalytic subunit beta)
- ADORA3 (adenosine A3 receptor)
- ADA (adenosine deaminase)
- PRKACA (protein kinase cAMP-activated catalytic subunit alpha)
- MAP3K7 (mitogen-activated protein kinase kinase kinase 7)
